Relations of Homo sapiens EGR3 in MSigDB transcription factor motif sets, through Pathway Commons

EGR3 controls expression of ABCB6; ABHD1; ABI2; ACE; ACER3; ADAMTS3; ADCY8; ADSS2; AGO1; AK5; AKIRIN2; ANKRD13A; ANKS1A; ANP32E; AP3S1; APLP2; AR; ARL1; ARPC5; ASB1; ATG12; ATP6V1C1; ATP8B2; BCL2L11; BMP4.
EGR3 controls expression of BMPR2; BRD2; C1orf21; C2CD2L; C2orf15; C9orf72; CACNA1A; CACNA1B; CACNA1D; CALR; CALU; CAMKV; CAND1; CBLN1; CBX4; CCDC102A; CD40LG; CDC73; CDH2; CDK2AP1; CDKN2C; CDX1; CELF4; CELSR3; CGB3.
EGR3 controls expression of CGB5; CGB7; CGB8; CGGBP1; CHRDL1; CLIP2; CLPTM1; CLTC; CMAS; CNNM4; COL27A1; CORO1C; CRTC2; CRYAB; CSRNP1; CTCF; CXXC5; CYLD; DDX6; DENND2C; DET1; DIAPH1; DLGAP4; DLL4; DLX3.
EGR3 controls expression of DNAJB5; DYNLL1; EED; EFEMP2; EFNB3; EGR1; EGR2; EIPR1; EML5; ENOPH1; EPHB1; ERF; ERGIC3; ETV4; EYA4; FBRS; FBXO36; FCHSD1; FCHSD2; FEV; FSTL5; FUS; GAD1; GBX2; GNL1.
EGR3 controls expression of GPHN; GPR162; GRB2; GSX1; HAS3; HCFC1R1; HCN4; HDAC9; HEXIM2; HHEX; HIC1; HID1; HK2; HMG20B; HMGA1; HMGN2; HNRNPDL; HNRNPL; HOXA3; HOXB8; HRK; HSPA4; HSPB2; HYAL2; ICAM5.
EGR3 controls expression of IGF2BP1; IL10; IL13RA1; IL21; ILK; INA; ING2; INSM1; IRF2BPL; IRX2; IRX2-DT; ISG20L2; ITGB8; JADE2; KCNAB3; KCNB1; KCNH3; KCNH5; KCNJ10; KCNN2; KCNQ5; KDM6A; KIFC2; KLF10; KLF13.
EGR3 controls expression of KLF5; KPNB1; KREMEN2; KTN1; L1CAM; LHB; LMAN1; LMO3; LYPLA2; MACROD2; MAN2A2; MAP1A; MAP3K7; MARCHF10; MASTL; MATR3; METTL25B; MGLL; MID1IP1; MIR17HG; MIR22HG; MMP1; MNT; MORF4L2; MRC2.
EGR3 controls expression of MSI1; MTA2; MYB; NAA35; NACC1; NAT8L; NCS1; NEFL; NETO1; NEUROD2; NFYC; NKX2-2; NLK; NOP53; NPAS4; NR2F2; NR5A1; NRDC; NRK; NSD3; NTHL1; NTN3; NUAK1; NUMBL; OLIG1.
EGR3 controls expression of ORC4; OSBP2; OSTC; PACS1; PCDH17; PCOLCE; PCSK2; PDCD6IP; PDE10A; PDGFB; PDZD7; PDZD8; PGRMC2; PHF12; PIAS3; PITPNA; PLD5; PLEKHG2; PLPPR1; PNCK; POLR1G; POLR3E; PPARGC1B; PPM1D; PPP1R16B.
EGR3 controls expression of PPP1R9B; PPP3CA; PPP3CB; PPRC1; PRDM10; PRKACA; PRPF3; PRPF6; PRR3; PRX; PSD; PTCH1; PTCHD1; PTMA; PTMS; PTPN7; QRICH1; RAB26; RAD23A; RALGPS2; RANBP1; RAPGEFL1; RASAL2; RASGEF1A; RBBP6.
EGR3 controls expression of RELB; REPS2; RGL1; RHOG; RNF10; RNF44; RRP8; SAMD10; SCN5A; SEC14L1; SEC63; SELENOF; SERTAD1; SH3GL3; SH3KBP1; SIK2; SIPA1; SIRT1; SIX4; SLC22A17; SLC25A12; SLC39A3; SLC9A3; SLC9A5; SLITRK5.
EGR3 controls expression of SMARCA5; SMYD5; SNAP25; SORCS3; SP1; SP4; SPEG; SPTB; SRCIN1; STARD13; STXBP2; SUN2; SYT6; TAF11; TBC1D10A; TENT5C; TFAP2C; TGFB1I1; TGIF1; TGIF2; THOC6; TLCD4; TNIP2; TOX2; TP53I11.
EGR3 controls expression of TPGS2; TPM4; TRAF4; TRAPPC12; TRIR; TRMT2A; TSC2; TSGA10; TUG1; TXNDC12; UBASH3B; UBE2M; UBE2W; UBE3A; UBTF; UNC119; UNC5C; USP15; USP4; UST; VAMP2; VAX1; VEGFA; VGF; VKORC1L1.
EGR3 controls expression of VLDLR; VWA3B; WDR44; WDR81; WNT1; XIRP1; XK; YME1L1; YTHDF2; YTHDF3; YWHAG; ZCCHC14; ZFP36; ZFP36L1; ZFTRAF1; ZHX2; ZMYM2; ZNF414; ZNF575; ZNF703.
EGR3 has its expression controlled by AHR; ATF2; ATF6; CREB1; CUX1; E2F1; E4F1; EGR1; EGR2; EGR4; ELF2; ETS2; FOXN1; GATA4; GTF3A; HNF4A; HSF1; HSF2; KAT2B; LEF1; MAX; MAZ; MYB; MYC; PAX2.
EGR3 has its expression controlled by PAX3; PAX4; PBX1; RREB1; SP1; SRF; STAT3; TFDP1; YY1; ZEB1.